complex cortical dysplasia with other brain malformations 11
Caenorhabditis elegans, Alliance of Genome Resources disease annotations

A complex cortical dysplasia with other brain malformations characterized by dilated ventricles and reduced white matter and associated with axonal developmental defects that has material basis in homozygous or compound heterozygous mutation in the KIF26A gene on chromosome 14q32.

Identifier: DOID:0061142
Synonyms: CDCBM11
Parent terms: is a autosomal recessive disease; is a complex cortical dysplasia with other brain malformations
Evidence codes: IEA electronic annotation

Associated genes (1):
- vab-8 (Kinesin-like protein vab-8): implicated via orthology, IEA based on KIF26A (Hsa)
